# TG(14:0/18:3(9Z,12Z,15Z)/18:3(9Z,12Z,15Z))

Organism: Homo sapiens
Source: Harmonizome dataset HMDB Metabolites of Enzymes
Set type: metabolite
Association: protein-metabolite associations by manual literature curation
Measurement: association by literature curation

Genes (34):
CPT2, MOGAT3, PLB1, PNLIP, CPT1B, APOA5, DGAT1, APOC3, MOGAT2, LIPF, SLC27A1, LIPA, DGAT2, CES1, APOA4, CD36, APOE, PNLIPRP2, LIPG, CETP, MGLL, APOB, MOGAT1, MTTP, LIPE,
LIPC, PNPLA4, LPL, APOA1, CPT1A, PNLIPRP1, P4HB, PNPLA3, CEL

Link: http://www.hmdb.ca/metabolites/HMDB42774
